# interleukin-15 receptor binding

Organism: Sus scrofa
Source: Gene Ontology annotations
Aspect: molecular function
Evidence codes: IEA electronic annotation

Binding to an interleukin-15 receptor.

Genes annotated directly (1):
- SYK (spleen associated tyrosine kinase): enables, IEA

Identifier: GO:0016170
Parent terms: is a cytokine receptor binding
